Organism: Homo sapiens
Source: miEAA, miRTarBase mature

microRNAs (66):
hsa-miR-15a-5p, hsa-miR-6808-5p, hsa-miR-16-5p, hsa-miR-548d-3p, hsa-miR-5586-3p, hsa-miR-765, hsa-miR-25-3p, hsa-miR-1294, hsa-miR-103a-3p, hsa-miR-5192, hsa-miR-548aj-3p, hsa-miR-221-3p, hsa-miR-6894-5p, hsa-miR-92b-3p, hsa-miR-7854-3p, hsa-miR-7154-3p, hsa-miR-4722-5p, hsa-miR-222-3p, hsa-miR-548j-3p, hsa-miR-96-5p, hsa-miR-7847-3p, hsa-miR-4524b-5p, hsa-miR-548aq-3p, hsa-miR-190a-3p, hsa-miR-4768-3p,
hsa-miR-374b-5p, hsa-miR-335-5p, hsa-miR-21-5p, hsa-miR-409-3p, hsa-miR-766-5p, hsa-miR-195-5p, hsa-miR-1271-5p, hsa-miR-373-3p, hsa-miR-548x-3p, hsa-miR-940, hsa-miR-548ac, hsa-miR-424-5p, hsa-miR-548ae-3p, hsa-miR-3922-5p, hsa-miR-6880-5p, hsa-miR-4524a-5p, hsa-miR-6134, hsa-miR-6893-5p, hsa-miR-6838-5p, hsa-miR-548bb-3p, hsa-miR-497-5p, hsa-miR-124-3p, hsa-miR-646, hsa-miR-182-5p, hsa-miR-3714,
hsa-miR-135b-5p, hsa-miR-548z, hsa-miR-15b-5p, hsa-miR-503-5p, hsa-miR-548ah-3p, hsa-miR-410-3p, hsa-miR-590-5p, hsa-miR-562, hsa-miR-548am-3p, hsa-miR-299-5p, hsa-miR-618, hsa-miR-548h-3p, hsa-miR-183-5p, hsa-miR-15b-3p, hsa-miR-4693-3p, hsa-miR-29b-2-5p

microRNA set: RECK
